Cell type: Tanycyte, Ventral posterior hypothalamus (VPH)
Species: Mus musculus
Database: CellMarker 2.0
Cell Ontology: CL:0002085
Papers: Cellular taxonomy and spatial organization of the murine ventral posterior hypothalamus. eLife 2020 (PMID 33119507)
Tissue: Ventral posterior hypothalamus (VPH)
Condition: normal

Marker genes (1):
- Rax (retina and anterior neural fold homeobox): experiment (PMID 33119507)
